Ets97D (Ets at 97D)
Drosophila melanogaster, GTRD 18.06

Method: at least one ChIP-seq meta-cluster of the factor in the promoter, -1000 to +100 bp from the transcription start site

Bound genes (2087):
a6 AANATL7 aay Abl Ac78C Acat1 Acbp1 Acn Acsf2 Act5C Actbeta Ada2b Adar Adck1 Adck5 AdipoR Adk2 adp Adsl Afti AGO1 Agps agt Ak6 alc
Alg1 Alg3 Alg9 Alp1 alph alpha-Catr alpha-Man-Ib alphaCOP alphaSnap amon AMPdeam Amph anne Anp AnxB11 AnxB9 aPKC apolpp Apoltp app APP-BP1 apt aralar1 ArfGAP1 Arglu1
ArgRS-m ari-1 Arl1 Arl4 Arl6IP1 arr Art1 Art3 Asator AsnRS asRNA:CR42871 asRNA:CR43257 asRNA:CR43425 asRNA:CR44107 asRNA:CR44512 asRNA:CR44653 asRNA:CR44962 asRNA:CR44982 asRNA:CR44984 asRNA:CR44996 asRNA:CR45008 asRNA:CR45009 asRNA:CR45479 asRNA:CR45481 asRNA:CR45612
asRNA:CR45621 asRNA:CR45874 asRNA:CR45928 asRNA:CR45999 asRNA:CR46005 ast asun Atat Atet Atf3 Atg18b Atg6 Atg8a atl atms atos Atox1 ATP6AP2 ATPsynB ATPsynbeta ATPsynC ATPsynE ATPsynF Atxn7 Axn
Axs B52 Baldspot ball Bap60 baz bbc bbx BCAS2 bcd bchs BCL7-like bcn92 Bdbt BEAF-32 beat-Ia bel ben Bet3 beta-PheRS betaCOP betaggt-I bgcn bic Bka
blw Bmcp bol bon Boot BORCS6 botv Brca2 Bre1 Brf brm brun bs bsf BTBD9 Btk btn Bub3 BubR1 Bug22 bun bves Bx bys c12.1
c12.2 C3G cad Cadps Caf1-180 Caf1-55 CalpA Calr caly CaMKII cana CanB Cap-D2 Capr cav Cbl CBP Cbp20 Cbs Ccdc85 CCHa1-R CCT2 CCT4 CCT7 CCT8
Ccz1 CD98hc Cdc42 Cdc5 Cdc50 Cdc7 Cdep Cdk2 Cdk7 Cds CenG1A Cerk cg CG10026 CG10038 CG10068 CG10165 CG10171 CG10214 CG10286 CG10336 CG10375 CG10413 CG10418 CG10444
CG10479 CG10527 CG10555 CG10565 CG10600 CG10602 CG10616 CG10628 CG10646 CG10700 CG1074 CG10802 CG10804 CG10809 CG10859 CG10874 CG1090 CG11030 CG1105 CG11052 CG11076 CG11085 CG11151 CG11170 CG11180
CG11247 CG11263 CG11267 CG11309 CG11357 CG11398 CG1142 CG11444 CG11456 CG11523 CG11583 CG11586 CG11597 CG11638 CG1172 CG11755 CG11779 CG11788 CG11839 CG11857 CG11882 CG11964 CG11970 CG11980 CG11983
CG12054 CG12081 CG12091 CG12096 CG12104 CG12128 CG12194 CG12219 CG12236 CG12237 CG12241 CG12299 CG12301 CG12316 CG1233 CG12391 CG12594 CG12643 CG12702 CG1271 CG1275 CG12929 CG12935 CG12974 CG13005
CG13016 CG13018 CG1307 CG13088 CG13096 CG13097 CG1316 CG13185 CG13192 CG13248 CG13339 CG13365 CG13392 CG13484 CG13501 CG13531 CG1354 CG13551 CG1360 CG13609 CG13689 CG13690 CG1371 CG13743 CG13775
CG13807 CG13850 CG13887 CG13896 CG13901 CG13917 CG13919 CG13921 CG13955 CG13994 CG14100 CG1416 CG14196 CG14210 CG14220 CG14230 CG14232 CG14252 CG14309 CG14314 CG14352 CG1440 CG14408 CG14411 CG14414
CG14434 CG14464 CG14545 CG14561 CG14610 CG14645 CG14710 CG14712 CG14721 CG14762 CG14795 CG14805 CG14817 CG14853 CG1486 CG14882 CG1492 CG14947 CG14965 CG14971 CG14990 CG15117 CG15118 CG15120 CG15237
CG15356 CG15362 CG15386 CG15387 CG15445 CG15484 CG1571 CG15715 CG15717 CG15747 CG15930 CG1607 CG1620 CG1628 CG1632 CG1635 CG1648 CG16711 CG16721 CG1677 CG16787 CG16888 CG16903 CG16956 CG17065
CG17075 CG17129 CG17207 CG17260 CG17271 CG17490 CG17528 CG17574 CG17625 CG17636 CG17660 CG17734 CG17746 CG17778 CG17816 CG17896 CG1792 CG17982 CG1812 CG18128 CG18130 CG18170 CG18259 CG18428 CG18508
CG18528 CG18549 CG18599 CG18622 CG18809 CG1888 CG1965 CG1998 CG2003 CG2006 CG2017 CG2059 CG2116 CG2186 CG2211 CG2246 CG2258 CG2310 CG2321 CG2519 CG2614 CG2656 CG2765 CG2811 CG2889
CG2921 CG2924 CG2926 CG2931 CG2993 CG30010 CG30015 CG3009 CG30122 CG30159 CG3021 CG30289 CG30349 CG30373 CG3038 CG30394 CG30414 CG30427 CG3085 CG31021 CG3104 CG31041 CG31064 CG31100 CG31109
CG31122 CG31125 CG31145 CG31174 CG31279 CG31344 CG31368 CG31431 CG31457 CG31510 CG31626 CG3163 CG31637 CG31643 CG3165 CG31789 CG31808 CG31855 CG31886 CG31922 CG31957 CG3198 CG31998 CG32017 CG32022
CG32100 CG32115 CG32221 CG3223 CG32243 CG3226 CG32276 CG32473 CG32486 CG3253 CG32573 CG32579 CG32638 CG32647 CG32767 CG32814 CG32856 CG32982 CG33111 CG33116 CG33144 CG33155 CG33169 CG33170 CG33203
CG33217 CG3337 CG3358 CG33635 CG33672 CG33679 CG33695 CG33791 CG33792 CG33932 CG34015 CG34033 CG34056 CG3407 CG3408 CG34126 CG34140 CG34150 CG34163 CG3420 CG34200 CG34213 CG34253 CG34288 CG34290
CG3430 CG34345 CG34355 CG3436 CG3437 CG34376 CG3505 CG3548 CG3552 CG3556 CG3587 CG3594 CG3603 CG3626 CG3632 CG3638 CG3662 CG3698 CG3702 CG3760 CG3764 CG3776 CG3777 CG3847 CG3857
CG3902 CG3918 CG4049 CG4074 CG4101 CG4186 CG4199 CG42238 CG42245 CG42260 CG42271 CG42306 CG42340 CG42371 CG42379 CG4238 CG42380 CG42381 CG42496 CG42497 CG42512 CG42516 CG42526 CG42568 CG4259
CG42613 CG42637 CG42699 CG42724 CG42784 CG42806 CG42837 CG4294 CG4297 CG43163 CG43229 CG43232 CG43295 CG4338 CG4360 CG4364 CG43736 CG43850 CG44088 CG44286 CG4496 CG4497 CG4502 CG45060 CG45080
CG4586 CG4596 CG4598 CG4612 CG4615 CG4619 CG46309 CG46311 CG4678 CG4820 CG4829 CG4853 CG4945 CG4949 CG4951 CG4968 CG4970 CG5026 CG5043 CG5087 CG5098 CG5112 CG5114 CG5131 CG5174
CG5180 CG5214 CG5254 CG5273 CG5292 CG5335 CG5359 CG5390 CG5439 CG5510 CG5515 CG5535 CG5555 CG5611 CG5674 CG5715 CG5721 CG5742 CG5757 CG5805 CG5815 CG5885 CG5886 CG5913 CG5946
CG5986 CG6073 CG6094 CG6153 CG6180 CG6415 CG6428 CG6470 CG6479 CG6511 CG6550 CG6592 CG6602 CG6621 CG6685 CG6686 CG6693 CG6695 CG6761 CG6845 CG6878 CG6962 CG6966 CG6983 CG7006
CG7101 CG7110 CG7115 CG7130 CG7148 CG7218 CG7227 CG7275 CG7326 CG7379 CG7394 CG7430 CG7457 CG7506 CG7544 CG7565 CG7601 CG7632 CG7639 CG7656 CG7668 CG7685 CG7692 CG7694 CG7737
CG7785 CG7841 CG7878 CG7879 CG7881 CG7943 CG7966 CG7974 CG7987 CG7990 CG8004 CG8032 CG8034 CG8036 CG8043 CG8079 CG8089 CG8132 CG8187 CG8188 CG8249 CG8306 CG8320 CG8353 CG8360
CG8372 CG8389 CG8419 CG8435 CG8490 CG8516 CG8611 CG8613 CG8617 CG8675 CG8677 CG8765 CG8788 CG8837 CG8841 CG8861 CG8892 CG8908 CG8939 CG8950 CG9004 CG9030 CG9084 CG9117 CG9147
CG9175 CG9205 CG9231 CG9257 CG9330 CG9515 CG9577 CG9626 CG9630 CG9641 CG9674 CG9727 CG9743 CG9776 CG9795 CG9801 CG9849 CG9853 CG9855 CG9902 CG9917 CG9921 chb Chchd2 CheA56a
CHES-1-like chic chico chn Chro CIA30 Ciao1 CIAPIN1 cic ck CkIalpha CkIIalpha CkIIbeta ckn Cks30A Claspin Clbn ClpP cm cmet CNBP cnc cnn Coa7 cold
cona conv Coq7 Cortactin COX5A COX5B COX6B Cp190 cpo Cpr CR15345 CR33222 CR42875 CR43142 CR43158 crb CrebB Creld crim Crk croc crol crp Crtc Csl4
CSN3 Csp csw CTCF ctp CtsL1 CtsL4 cu cuff cyc CycA CycB CycB3 CycD CycJ CycT Cyfip CYLD Cyp1 Cyp6u1 cype cyr cyst D2hgdh da
DAAM daed dah Dap160 DAT Dci dco Dcr-2 DCTN4-p62 DCTN6-p27 Dd deltaCOP Desat1 Df31 Dgkepsilon dgt3 Dh31-R Dh44 Dhc36C Dhc64C dhd Dhdds DhpD Dhpr Diap1
didum Diedel Dif dikar Dim1 DIP2 Dlg5 dmpd dmrt93B dmt DnaJ-1 DnaJ-60 dnc Doa dod dom dop DopEcR Dora Dp Dp1 dpa Dpck DPCoAC Dph4
Dpit47 dpr2 Drat dre4 Dref Droj2 Dronc drongo Drp1 dsd Dsp1 DUBAI dup Dus2 Dus3 Dyrk3 Dys E(bx) E23 eag Eb1 ec ed eEF1alpha1 eEF1beta
eEF1gamma eEF2 eEF5 Efa6 eff Egfr egg eIF1 eIF2A eIF2alpha eIF2Bbeta eIF2Bdelta eIF3a eIF3b eIF3c eIF3d1 eIF3f1 eIF3h eIF3k eIF4A eIF4E1 eIF4EHP eIF4G2 eIF4H1 eIF6
elav elgi EloA EloB Elp5 Elys emb EMC2B EMC4 EMC6 EMRE ena EndoGI Ent2 Epg5 epsilonCOP Ercc1 ERp44 esc Ets96B ewg ey Faf2 FAM21 Fam92
Fancd2 Fancm FBgn0014002 FBgn0026370 FBgn0028336 FBgn0028974 FBgn0030294 FBgn0031821 FBgn0032361 FBgn0033465 FBgn0035416 FBgn0035707 FBgn0036999 FBgn0037636 FBgn0038421 FBgn0040237 FBgn0051713 FBgn0259700 FBgn0259704 FBgn0259705 FBgn0260441 FBgn0261014 FBgn0263740 FBgn0263755 FBgn0265193
Fbw5 Fbxl4 Fdh Fem-1 feo Fib Fign Fis1 Fkbp12 Fkbp14 Fkbp39 Fkbp59 fl(2)d flfl fliI flw Fmr1 for fra fray frj Frl fs(1)h fs(1)N fs(2)ltoPP43
Fsn ftz-f1 FucT6 fy fz3 g G9a Galphai Gapdh2 garz GatA gb Gbeta76C Gclm Gcn5 GCS2beta geminin Gga Ggt-1 Gint3 Gk2 GlcAT-S GlcT Glg1 GlnRS
glo Glyp Gmap Gmppb Gnpat goe Golgin97 Gp150 Gpat4 Gpdh1 Gprk2 Grip71 Grip91 grn gro Grp170 grsm Gs2 GstE13 Gug gus Gyc76C Gyf H Hacd2
hang Hat1 hdm Hecw Helz Hem HemK1 HemK2 Hen1 heph her Herc4 Herp Hers Hexo2 HIP-R His2Av His4r HisCl1 HisRS hiw Hmbs HmgZ Hmt4-20 HP1D3csd
Hpf1 hpo hppy HPS1 Hr39 Hr51 Hr96 Hrb87F Hrb98DE Hrd3 Hrs Hs2st Hs6st Hsc70-3 Hsc70-4 Hsp110 Hsp27 Hsp68 Hsp83 HSPC300 hts HUWE1 hyx ida Idh3b
if ifc IFT52 IleRS Ilk imd inaE inc InR IntS8 IntS9 Invadolysin Ip259 Ipk2 Ipp Irbp18 Ire1 Iswi Itgbn jagn jar Jarid2 jb jigr1 jing
Jon65Ai jp jumu Jupiter jvl Jwa Kank Kap-alpha3 Karybeta3 Kdm5 kel kermit Khc-73 Kif3C kis kkv klar Kots kra kri krimp KrT95D l(1)G0004 l(1)G0320 l(2)05287
l(2)gd1 l(2)k09022 l(2)k09913 l(2)k14505 l(3)neo38 Lac lace Lap1 larp Larp7 ldbr lectin-22C lectin-28C LeuRS-m lili Liprin-beta Lipt1 Lk6 lncRNA:CR31044 lncRNA:CR31840 lncRNA:CR33963 lncRNA:CR42549 lncRNA:CR42657 lncRNA:CR42794 lncRNA:CR42861
lncRNA:CR43130 lncRNA:CR43144 lncRNA:CR43256 lncRNA:CR43431 lncRNA:CR43686 lncRNA:CR43808 lncRNA:CR44068 lncRNA:CR44092 lncRNA:CR44103 lncRNA:CR44127 lncRNA:CR44222 lncRNA:CR44294 lncRNA:CR44299 lncRNA:CR44331 lncRNA:CR44440 lncRNA:CR44458 lncRNA:CR44619 lncRNA:CR44784 lncRNA:CR44810 lncRNA:CR44895 lncRNA:CR44966 lncRNA:CR44994 lncRNA:CR45168 lncRNA:CR45187 lncRNA:CR45221
lncRNA:CR45400 lncRNA:CR45433 lncRNA:CR45444 lncRNA:CR45643 lncRNA:CR45660 lncRNA:CR45668 lncRNA:CR45939 Lnk lobo loco Lon lost Lpin lqfR Lrp4 Lrpprc2 lute LysRS M6 Mad magu Mal-A5 Map205 MAPk-Ak2 Mapmodulin
mars mask Mat1 mats Mau2 Mbs mbt Mcm5 Mcm6 MCTS1 MCU MED10 MED15 MED16 MED19 MED21 MED25 MED30 Mef2 mEFTs Megf8 mei-38 mei-P22 melt MEP-1
Mer MESR4 MESR6 Mettl3 Mettl4 mew Mfe2 MFS10 MFS18 Mgat1 Mgat2 Mi-2 mib1 MICAL-like Miga milt mio mip120 mir-2501 mir-303 mir-308 mir-3645 mir-4949 mir-4981 mir-982
mir-995 Miro Mkk4 Mkp MKP-4 Mlc-c mldr mlt Mnat9 Mnn1 Mob2 Mocs2A Mocs2B mod(mdg4) Moe Mon1 moody Mov10 Mpc1 Mpcp2 Mppe mri Mrm2 mrn mRpL1
mRpL13 mRpL22 mRpL23 mRpL24 mRpL41 mRpL48 mRpL50 mRpL53 mRpS10 mRpS11 mRpS16 mRpS2 mRpS21 mRpS23 mrt msi msl-1 msn Mtap Mtch MTF-1 mthl14 Mtl mtm mTor
Mtpalpha mts mtsh mtSSB Mur2B mura mus301 muskelin Mvd Mvk mxc Mybbp1A myd Myd88 myo Myo31DF MYPT-75D mys N Naa20A Nacalpha NaCP60E nanos NANS NaPi-III
Nasp Naus Naxe NC2alpha nclb Ncoa6 Nct ND-51 ND-75 ND-ASHI ND-B14.5A ND-B18 ND-B8 Ndf neb nebu Nedd8 nej Nelf-A Nelf-E Neos Nep7 Nepl19 Nepl20 Nepl4
Nepl8 neur Nf-YA Nf1 Nipsnap NK7.1 nocte nop5 Nop56 Nopp140 Nrg Ns1 Nsf2 Ntf-2 Ntf-2r Nuak NUCB1 nudC nuf Nuf2 Nulp1 Nup154 Nup160 Nup205 Nup37
oaf Oatp30B ocm Ogdh omd or Orai Orc2 osp OtopLa ox oxt p p120ctn p24-1 p47 p53 P58IPK P5CDh1 P5cr pAbp Pabp2 Pak Pal1 PAN3
PAPLA1 par-6 Pat1 Patronin Pbp49 Pc pcs PDCD-5 Pde6 Pdhb Pdk1 Pdrg1 pds5 PDZ-GEF Pef Pep pes Pex11ab Pex14 Pex16 Pex19 Pez Pfdn5 Pfrx PGAP5
Pgk Pglym78 Pgm2a ph-p PheRS-m Phf7 PhKgamma Phs phtf Phyhd1 Pi3K21B Pi3K68D pic pico Piezo Pif1A Pif1B PIG-F PIG-M PIG-P PIG-U PIG-Wb pigs Pisd pit
Pits Pk34A Pka-R2 pkaap Pkc98E PKD Plap PlexB pll Plod plu plum Pms2 Pngl PNPase pnr pns pnt pod1 PolA1 PolA2 POLDIP2 PolE4 PolI polo
PolQ Polr1H Polr2E Polr2F Polr2H Polr3H PolZ2 Pop1 Pop5 porin Pp1-87B Pp1alpha-96A ppan Ppcdc Ppcs ppk29 PpV pr prage prd1 pre-mod(mdg4)-AA pre-mod(mdg4)-N pre-mod(mdg4)-O prel PRL-1
prod promL Prosalpha3 Prosalpha5 Prosbeta1 Prp3 Prx2 Psf2 Psf3 pths Ptpmeg2 PTPMT1 puc Pus1 Pus10 put px pyd pzg QIL1 qkr58E-3 r-l r2d2 Rab21 Rab26
Rab27 Rab3GAP1 RabGGTa Rack1 Rad60 Rae1 Raf RagA-B Rai1 Ranbp21 RanGAP Rap2l ras RasGAP1 raskol Rbf2 Rbfox1 Rbsn-5 Rcd4 Rchy1 rdgBbeta rdgC Rdh1 Reg-5 Regnase-1
regucalcin Reph Reps retm Rev1 RFeSP Rfx Rgk2 Rheb RhoGAP16F RhoGAP19D RhoGAP1A RhoGAP71E RhoGAP93B RhoGAPp190 RhoGDI RhoU Rif1 Rilpl Rim2 RIOK1 RIOK2 Ripalpha Rlip RluA-1
Rme-8 RNASEK Rnf146 rngo rno Rnp4F RnpS1 robo1 roh Rok roq row Rox8 RpL10 RpL10Ab RpL11 RpL13 RpL13A RpL14 RpL15 RpL17 RpL18 RpL18A RpL19 RpL21
RpL22 RpL23 RpL23A RpL24 RpL26 RpL27A RpL28 RpL29 RpL3 RpL30 RpL31 RpL32 RpL34a RpL34b RpL35A RpL36 RpL36A RpL37-1 RpL37A RpL38 RpL39 RpL4 RpL40 RpL41 RpL5
RpL7 RpL8 RpL9 RpLP0 RpLP1 RpLP2 Rpn1 Rpn10 Rpn13 Rpn5 Rpp20 RpS10b RpS11 RpS14a RpS15Aa RpS16 RpS18 RpS19a RpS20 RpS21 RpS23 RpS24 RpS25 RpS26 RpS27
RpS27A RpS28a RpS28b RpS29 RpS3 RpS30 RpS4 RpS5a RpS5b RpS6 RpS7 Rpt4 Rrp42 Rs1 Rtnl1 Rubicon rush rux S S6k SamDC Sap-r Sar1 Sas10 sau
Sbds scaRNA:MeU5-C46 scaRNA:MeU5-G38 sced Scm scra scrib Scsalpha1 ScsbetaA Sdc SdhB sds22 Sec10 Sec22 Sec61beta Sec61gamma Sec71 Secp43 SecS sei Seipin Sema1a Sema2a senju Septin4
SerRS Set Set2 Setd3 Setx sff Sfmbt Sfp26Ad Sgf29 sgg sgll Shawn Shc shi shn sicily sick SIDL Sik3 simj Sin3A sina Sirt2 Sirup Six4
SKIP SkpA sktl sl SLC5A11 sle slgA Slh slim SLIRP2 SLO2 sloth1 sloth2 sls Slu7 smash SMC1 SMC2 smg Smg5 Smyd3 snama Snapin sncRNA:204 sncRNA:641
snf SNF4Agamma snoRNA:229 snoRNA:M snoRNA:Me18S-A1576 snoRNA:Me18S-A425 snoRNA:Me18S-A469 snoRNA:Me18S-C1096 snoRNA:Me18S-C1831 snoRNA:Me18S-C419 snoRNA:Me18S-G1620 snoRNA:Me28S-A1666a snoRNA:Me28S-A2113 snoRNA:Me28S-A3407a snoRNA:Me28S-A774a snoRNA:Me28S-A774b snoRNA:Me28S-A982a snoRNA:Me28S-C2645a snoRNA:Me28S-C2645b snoRNA:Me28S-C2645c snoRNA:Me28S-G2173 snoRNA:Me28S-G3081a snoRNA:Me28S-G3255a snoRNA:Me28S-G980 snoRNA:Me28S-U2134a
snoRNA:Me28S-U2134b snoRNA:Me28S-U3344a snoRNA:Or-aca2 snoRNA:Or-aca5 snoRNA:Or-CD11a snoRNA:Or-CD11b snoRNA:Or-CD11c snoRNA:Psi18S-1275 snoRNA:Psi18S-1295 snoRNA:Psi18S-1377a snoRNA:Psi18S-920 snoRNA:Psi28S-1175a snoRNA:Psi28S-1232 snoRNA:Psi28S-2444 snoRNA:Psi28S-2562 snoRNA:Psi28S-2626 snoRNA:Psi28S-2648 snoRNA:Psi28S-2949 snoRNA:Psi28S-3327a snoRNA:U14:30Ea snoRNA:U49:66Da snoRNA:U49:66Db snRNP-U1-70K Snx27 Socs16D
sofe solo Son Sos sowah Sox102F Sox14 SP1173 sp3 spag spas Spase22-23 Spc25 SpdS Spec2 spen Spn spn-B Spn88Eb SppL Spps Spred spri Sps1 Spt20
Sptr squ SREBP Srg3 srl Srp14 SrpRbeta Srrm1 Srrm234 Sse Ssl1 SsRbeta sta stc step sti stil Sting stl stmA strat Stt3B sturkopf stwl stx
Su(dx) Su(H) Su(P) Su(Tpl) Su(var)2-HP2 Su(var)3-3 su(w[a]) sun Svil svr sw swa Sxl Syn2 Syt12 Syt14 Syx17 Syx18 Syx4 Syx6 Syx7 Taf1 TAF1B Taf4 Taf9
Tak1 tamo Tango10 Tango5 Tango9 tank tant Tapdelta Tbh Tcs6 tefu tej Ten-a Tfb1 TfIIA-L TfIIA-S TfIIB TfIIEalpha TfIIS tgo THADA Tim10 Tim23 tinc Tis11
tko Tm1 Tmem18 Tmep Tnpo-SR Tob toc Toll-7 Tomosyn Top1 Top2 Top3beta TpnC73F Tpr2 Tpst tral TRAM trbd trc Treh trio Trmt112 Trmt6 Trmt61 tRNA:Asp-GTC-1-4
tRNA:His-GTG-1-2 tRNA:His-GTG-1-3 tRNA:Thr-AGT-1-4 tRNA:Trp-CCA-2-2 tRNA:Tyr-GTA-1-7 tRNA:Tyr-GTA-1-8 Trp1 Trpgamma Trpm trsn TrxT Tsp Tsp3A Tsp42Ed Tsp42Ee Tsp42Eg Tsp42El Tsp96F tsr tsu Ttc1 Ttc19 Ttd14 TTLL4A TTLL5
tty tun Tusp twin twr twz tzn Uba2 Uba5 Ubc2 Ubc6 UbcE2H Ube4B Ubr1 Uch-L5 Uck Ufc1 Ufd1 Ufd4 Ufsp1 Ugalt Uhg1 Uhg2 Uhg3 Uhg4
Ulp1 unc Unc-115a unc-119 Unc-76 Unc50 Unr Upf2 UQCR-14 UQCR-Q Usp1 Usp15-31 Usp30 Usp47 Usp7 Vamp7 Vang vas velo ver Vha100-2 Vha16-1 Vha16-5 Vha36-1 Vha68-1
Vha68-2 VhaAC39-1 VhaM9.7-a VhaM9.7-c vib vig vig2 vih Vml Vps28 Vps36 Vps53 Vsp37A wac wake WASp waw wcy Wdr62 wg wgn wls woc wrm1 wrm2
wuho X11L yki Ykt6 yps Z600 Zdhhc8 Zfrp8 Zif Zmynd8 zpg Zyx
